Organism: Nakaseomyces glabratus CBS 138
Source: Gene Ontology annotations
Aspect: biological process
Evidence codes: IEA electronic annotation

Genes annotated directly (2):
- CAGL0M11220g: acts upstream of or within, IEA
- RAD50 (MRX complex DNA-binding subunit): acts upstream of or within, IEA

GO term: DNA double-strand break processing
The 5' to 3' exonucleolytic resection of the DNA at the site of the break to form a 3' single-strand DNA overhang.
Identifier: GO:0000729
Parent terms: is a DNA metabolic process; part of double-strand break repair
